microRNA set: GGCGCGA
Species: Homo sapiens
Database: miEAA, miRBase Seed family mature

microRNAs (1):
- hsa-miR-4634
